# IRF3 (interferon regulatory factor 3)

Organism: Homo sapiens
Source: ChEA3 tissue library, urinary
Content: genes co-expressed with the factor in samples of this tissue

Co-expressed genes (300):
PPP1R12C, PNKP, UCKL1, TMEM259, QTRT1, ATG4B, ZFYVE27, HDAC10, LRCH4, SPPL2B, SNRNP70, INAFM1, TMEM175, PCED1A, STARD3, LCAT, PCSK4, C1orf159, YJU2B, LEMD2, CC2D1A, MEF2B, RHOT2, WASH2P, MUS81,
CYTH2, HMG20B, CLASRP, SGSM3, ZNF517, XAB2, TAF1C, ARRDC1, GLI4, GGA1, TYK2, HEXD, SLC75A1, DMPK, EGFL8, ZNF692, ADCK5, CCDC61, EXD3, WASH6P, SIN3B, DHPS, BRAT1, ALDH16A1, CDK10,
OGFOD3, LMF2, ZFTRAF1, CAPN10, UBXN11, ULK1, GET4, LENG8, FO538757.1, AGER, STX10, ZNF580, MIIP, NPEPL1, TBC1D17, WASH7P, RHPN1, RABEP2, HOOK2, SPACA6, MIGA2, RFNG, YJEFN3, PILRB, PRKD2,
TCF25, ACAP3, TJAP1, FAAP20, WASH3P, ZACN, LRRC56, MIER2, RCE1, FAM156B, CYBC1, ZNF444, SPSB3, ARFGAP1, LPAR2, ADM5, SCNN1D, INO80E, KIFC2, MAFK, RP11-793H13.10, SSBP4, NSUN5P2, FZR1, ZMIZ2,
ZNF446, IZUMO4, PLA2G4B, SLC35H1, ZSWIM4, RFX1, EML3, PTOV1, CDK5RAP3, FIZ1, EBF4, DMWD, CENPT, DCAF15, ASPSCR1, AP5Z1, PIDD1, GIGYF1, USP20, TCEA2, CDK11A, MAP2K7, PRKCSH, RANBP3, CNTROB,
BRF1, OGFR, PACS2, NFKB2, GGT7, ZBTB17, PABPC1L, CCDC24, SLC27A3, MAMDC4, PRKRIP1, CRTC1, NECAB3, ENKD1, TAFAZZIN, MUTYH, CARS2, MAN1B1, SPACDR, SIRT7, PICK1, RAB40C, PPP2R3B, MAPK8IP3, ZNF579,
ADAMTS13, IDUA, MXD3, RPL28, MVB12A, WASHC1, FAAP100, NLGN2, MED25, ATP13A1, YIPF2, TNK2, NCKAP5L, RING1, MZF1, LRSAM1, SYMPK, MIB2, REXO1, CLDN15, SHARPIN, CHKB, ABCA7, PPP6R2, UBALD1,
PCGF2, MAEA, FHIP2B, THOC6, ZDHHC8, NPDC1, HGS, RP11-231C14.4, BICRA, BGLAP, CEP131, HSF1, SELENOO, LAG3, GAK, SH3GLB2, SLC12A9, ACD, RELB, MATCAP1, AKAP8L, B3GAT3, GRIPAP1, DENND6B, ZNF335,
TMEM86B, APBA3, PLEKHA4, INF2, TMEM91, GNB3, NAT9, TRAF4, KMT5C, ABTB1, TRAPPC14, SAXO4, CPSF1, INPPL1, PRSS50, SH2B1, PLXNA3, CCDC159, RALY, CSNK1G2, CTC-281F24.5, CLCN7, AUP1, ERF, TEAD3,
RP4-669L17.8, ZBTB48, HYI, KAT2A, DEDD2, SCX, STK11IP, TEPSIN, ARHGAP4, DAGLB, AP4M1, ZNF76, ZFPM1, TRMT1, SH3GL1P3, WDR83, SEMA4C, AL513523.1, AL513523.2, DXO, PBX4, RP11-274B21.3, CEACAM19, NTN5, SPOUT1,
GTPBP6, PI4KAP2, R3HDM4, ACADVL, MOGS, NPIPB11, CPNE1, DDA1, HAGHL, ZNF784, SUGP1, ENTPD6, CEP164, DDRGK1, CDK11B, MTHFSD, ANO9, FGF17, RTEL1-TNFRSF6B, FAM229A, ATG2A, JOSD2, BRICD5, PNPLA2, CIAO3,
PPP1R37, PNPLA6, PHF1, MAP2K2, RECQL5, ARHGAP33, TLE5, GTF2IRD1, DPH7, AC005776.1, PPIL2, STXBP2, GDI1, CDC37, CBX8, SIRT6, CCDC154, TAF6L, PABPN1, INTS15, FOXRED1, PRRT2, SBNO2, MIDN, ZNF865
